Organism: Homo sapiens
Source: CellMarker 2.0
Tissue: Undefined
Condition: Acute Myeloid Leukemia

Marker genes (1):
- ITGAM (integrin subunit alpha M): reported as MAC-1; experiment (PMID 33623142)

Cell type: Myeloid cell, Undefined, Acute Myeloid Leukemia
Cell Ontology: CL:0000763
Papers: Identification of gene targets of mutant C/EBPα reveals a critical role for MSI2 in CEBPA-mutated AML. Leukemia 2021 (PMID 33623142)
